# B-WICH complex

Organism: Canis lupus familiaris
Source: Gene Ontology annotations
Aspect: cellular component
Evidence codes: IBA biological aspect of ancestor; IEA electronic annotation

A chromatin remodeling complex that positively regulates histone H3 acetylation, in particular H3K9, by recruiting histone acetyltransferases to rDNA gene regions. Located in the nucleolus where it assembles on RNA Polymerase I (Pol I) and possibly on RNA Polymerase III (Pol III) promoter and coding regions during early G1 phase and activates the post-initiation phases of Pol I transcription. May also activate RNA Polymerase II (Pol II) gene transcription. In mammals, B-WICH contains the WICH complex core of BAZ1B and SMARCA5, additional protein subunits and possibly rRNAs. Although it contains several catalytic subunits it is not clear which functions are carried out by the complex itself.

Genes annotated directly (2):
- DEK (DEK proto-oncogene): part of, IBA
- LOC100688177 (protein DEK-like): part of, IBA

Genes annotated directly: part of, IEA (4):
- BAZ1B (bromodomain adjacent to zinc finger domain 1B)
- DDX21 (DExD-box helicase 21)
- MYBBP1A (MYB binding protein 1a)
- SF3B1 (splicing factor 3b subunit 1)

Identifier: GO:0110016
Parent terms: is a SWI/SNF superfamily-type complex; part of nucleolus
